GO term: alpha-1,3-mannosyltransferase activity
Species: Arabidopsis thaliana
Database: Gene Ontology annotations
Description: Catalysis of the transfer of a mannose residue to an oligosaccharide, forming an alpha-(1->3) linkage.
Identifier: GO:0000033
Parent terms: is a mannosyltransferase activity
Child terms with annotated genes: GDP-Man:Man(1)GlcNAc(2)-PP-Dol alpha-1,3-mannosyltransferase activity (1); dol-P-Man:Man(5)GlcNAc(2)-PP-Dol alpha-1,3-mannosyltransferase activity (1)
Aspect: molecular function
Evidence codes: IBA biological aspect of ancestor; IDA direct assay

Genes annotated directly (2):
- ALG3 (asparagine-linked glycosylation 3): enables, IDA PMID:18567790
- AT1G78800 (UDP-Glycosyltransferase superfamily protein): enables, IBA
